Organism: Homo sapiens
Source: ChEA3 tissue library, heart
Content: genes co-expressed with the factor in samples of this tissue

Co-expressed genes (300):
C11orf86, CT47A12, RPL5P33, RP11-281O15.5, RP11-1084J3.1, SAP18P2, MBD3L1, CYP2AC1P, NANOS2, APOBEC1, RNF5P1, ZNF317P1, RP11-812E19.14, IGLCOR22-2, KB-1183D5.16, OR10K2, RP4-666O22.3, MRM3P1, ENSAP3, AC092066.6, BTF3P14, RP1-102E24.9, RP13-395E19.4, LONRF2P2, RPSAP75,
TRAV38-1, HNRNPABP1, DNM1P28, CA15P2, NLRP13, AC005077.5, EIF4A1P9, ZNRF2P3, RP11-81M19.3, RP11-51L5.7, SPMAP2, TRIM40, TMIGD1, LDHAL6DP, HBBP1, REXO1L12P, AL022578.1, CNN3P1, CICP19, RP11-440G2.2, KB-1589B1.4, GPR15LG, RP5-1092L12.2, AC004006.2, PRAC2,
ALPI, RP11-407P2.1, CEACAM7, GUCA2A, RPL26P30, BPIFA3, RPL26P20, KRT20, RP4-595K12.1, RP5-837I24.5, RP11-466F5.4, SP3P, MUC17, KLF2P2, SLC26A3, RPL7P59, RP1-319M7.2, MUC2, MTND2P5, RP11-178C3.8, PPIAP14, AC004158.1, FABP5P1, RP11-346C16.2, BX842568.4,
RP11-468E2.6, CLCA1, AC002553.4, CEACAM5, FAM221B, CTD-3222D19.2, TRAV22, RP11-209A2.1, RP11-807E13.3, BIN2P2, DNAJA1P4, RP4-791C19.1, SMR3B, RPS3AP33, RP4-559A3.7, HSPE1P19, CATSPER4, RP11-729L2.2, RP11-434H6.2, AC005534.6, OR13D1, RP11-267M23.6, AC116050.1, AQP8, RP11-281J9.1,
RP11-416A17.1, HNRNPA1P9, MTATP6P19, HES5, AL358852.1, TSPAN16, RP13-88F20.1, KB-1592A4.16, C19orf48P, POM121L6P, RP4-569D19.5, RP11-114H24.4, RP11-290P14.2, SUMO2P17, RP11-93O17.2, AC079922.2, C19orf73, EEF1A1P2, RP11-673D15.8, PGC, HSPE1P8, PIGR, AC073055.2, MUC12, CTD-2553L13.7,
H4C15, ATP5MC1P4, RP11-493G17.4, RPL35P2, SLC13A2, RP11-475E11.9, SLC7A9, RPL21P5, RP11-1082L8.1, LGALS4, RP11-122L4.2, ATP5F1AP7, DUSP15, TMEM45B, RPS3AP12, GLULP5, RP11-108O10.8, RPL23AP3, TPT1P4, LRRC31, EIF5A2P1, H3C6, SCRT1, RP11-104G3.7, ADGRF3,
PROCA1, CLDND2, KLF17, H2AC17, SETP5, TRIM80P, IGHV4-59, CDHR2, ZGPAT, CTD-2006C1.13, MAGEC3, C6orf52, ZNF324B, SOX3, GBA3, UBE2CP2, AD000671.6, RP11-397J20.1, IMMP1LP1, AC091493.1, H3C8, RP11-467H10.1, RPL12P25, RP11-295B17.6, KCNB2,
FRG2C, SPMAP2L, ELAVL3, SCUBE2, LRRC26, KRT8P26, CLRN3, CEACAM6, WDR74, DOCK11P1, SACK1E, RETN, SUN3, SAXO1, PLA2G1B, SI, GDI2P2, RPS2P45, PPP1R17, HSPE1P27, AURKB, MAGED4, RP11-468O2.1, HNRNPDLP4, AC115617.2,
USP43, NIFKP4, AC004870.5, NLRP14, ARIH2OS, FAHD2P1, TNFSF9, RP11-47A17.2, H3C10, VCX3B, CD69, SMIM18, CDHR5, CTD-2515H24.1, CTD-3105H18.14, AHSP, RP11-478C6.1, MTND5P12, RP11-20I23.3, KCTD9P2, PRTN3, TNFRSF17, MMP13, ADRB2, PUS1,
HSP90AA5P, RANBP1, RRH, TAF1L, H2BC8, MALRD1, LEKR1, RP11-196G11.1, AC091492.2, AGBL2, GP5, RLN2, RP11-561N12.5, PRAP1, ZNF726, AOX3P, SEPTIN7P9, SFXN5, ANKRD37, MRPL55, CCT5P1, RBMX, RPS19P3, AC002310.13, SHMT1P1,
AC097721.1, RP3-476K8.4, H2BC7, CTD-2554C21.1, SEPTIN1, RP11-701H24.9, H4C11, ODAD2P1, RPL29P12, GPR84, MTND5P2, TAFA2, CYB5D2, H2AC25, C2CD4B, PPM1N, ALDOB, CTD-2207O23.12, PHGR1, HMGN1P14, PPP1R14D, RACK1, RP11-446E24.4, TNFSF13B, ATP5PBP1,
ABCB5, H4C2, CSKMT, NANOS3, H4C16, MOGAT2, GAPDHP60, MEP1B, RPL21P123, FABP6, DBP, CTD-2370N5.3, GBP1P1, ARHGEF40, MTCYBP21, TAGLN2P1, H2BC6, NAT8, H2BC12L, ZNF628, LCT, UST, SLC6A19, NOP58, RP11-324H7.1

Transcription factor: TLX2 (T cell leukemia homeobox 2)
